microRNA set: protein kinase activity (GO:0004672) (part 1 of 2)
Species: Homo sapiens
Database: miEAA, GO Annotations indirect mature

microRNAs (1792):
hsa-miR-4725-5p, hsa-miR-513c-3p, hsa-miR-637, hsa-miR-6866-5p, hsa-miR-4259, hsa-miR-1323, hsa-miR-519a-5p, hsa-miR-143-5p, hsa-miR-377-5p, hsa-miR-3973, hsa-miR-423-5p, hsa-miR-4651, hsa-miR-466, hsa-miR-661, hsa-miR-26b-5p, hsa-miR-1288-5p, hsa-miR-511-5p, hsa-miR-15b-5p, hsa-miR-6740-5p, hsa-miR-188-3p, hsa-miR-101-5p, hsa-miR-6771-5p, hsa-miR-6778-3p, hsa-miR-874-3p, hsa-miR-4678,
hsa-miR-425-3p, hsa-miR-181a-2-3p, hsa-miR-6829-3p, hsa-miR-373-5p, hsa-miR-7152-5p, hsa-miR-939-5p, hsa-miR-7856-5p, hsa-miR-3128, hsa-miR-6789-3p, hsa-miR-2110, hsa-miR-93-5p, hsa-miR-1286, hsa-miR-5699-3p, hsa-miR-524-5p, hsa-miR-5694, hsa-miR-4320, hsa-miR-3667-5p, hsa-miR-3196, hsa-miR-6086, hsa-miR-509-5p, hsa-miR-24-3p, hsa-miR-6879-3p, hsa-miR-6802-5p, hsa-miR-548am-3p, hsa-miR-4659a-5p,
hsa-miR-1252-3p, hsa-miR-7109-3p, hsa-miR-4438, hsa-miR-648, hsa-miR-1298-5p, hsa-miR-205-5p, hsa-miR-4799-3p, hsa-miR-4443, hsa-miR-1343-5p, hsa-miR-506-3p, hsa-miR-3666, hsa-miR-1307-3p, hsa-miR-513a-3p, hsa-miR-4270, hsa-miR-3944-5p, hsa-miR-363-3p, hsa-miR-4660, hsa-miR-6747-3p, hsa-miR-197-5p, hsa-miR-4289, hsa-miR-1304-3p, hsa-miR-126-3p, hsa-miR-630, hsa-miR-4269, hsa-miR-3162-3p,
hsa-miR-330-5p, hsa-miR-1260a, hsa-miR-378b, hsa-miR-4512, hsa-miR-4747-3p, hsa-miR-5695, hsa-miR-130b-5p, hsa-miR-568, hsa-miR-7159-3p, hsa-miR-6165, hsa-miR-6506-5p, hsa-miR-301a-5p, hsa-miR-1825, hsa-miR-4694-5p, hsa-miR-6868-5p, hsa-miR-328-3p, hsa-miR-4268, hsa-miR-6789-5p, hsa-miR-6727-3p, hsa-miR-4797-5p, hsa-miR-7114-5p, hsa-miR-107, hsa-miR-4504, hsa-miR-4791, hsa-miR-3606-5p,
hsa-miR-99b-5p, hsa-miR-4310, hsa-miR-3617-5p, hsa-miR-518c-3p, hsa-miR-577, hsa-miR-6830-3p, hsa-miR-223-3p, hsa-miR-374a-5p, hsa-miR-4469, hsa-miR-3166, hsa-miR-490-3p, hsa-miR-6827-5p, hsa-miR-548t-3p, hsa-miR-764, hsa-miR-6867-5p, hsa-miR-3184-5p, hsa-miR-3914, hsa-miR-1287-3p, hsa-miR-4428, hsa-miR-6814-5p, hsa-miR-101-3p, hsa-miR-4775, hsa-miR-6072, hsa-miR-1290, hsa-miR-1303,
hsa-miR-4698, hsa-miR-4709-3p, hsa-miR-5571-5p, hsa-miR-6748-3p, hsa-miR-943, hsa-miR-6085, hsa-miR-6881-5p, hsa-miR-1268a, hsa-miR-6515-3p, hsa-miR-4324, hsa-miR-6757-3p, hsa-miR-212-3p, hsa-miR-4522, hsa-miR-297, hsa-miR-7106-3p, hsa-miR-3614-5p, hsa-miR-4661-3p, hsa-let-7b-3p, hsa-miR-3652, hsa-miR-106a-3p, hsa-miR-133a-5p, hsa-miR-1257, hsa-miR-5089-5p, hsa-miR-4774-3p, hsa-miR-4295,
hsa-miR-193b-3p, hsa-miR-181b-2-3p, hsa-miR-6870-3p, hsa-miR-766-5p, hsa-miR-6880-3p, hsa-miR-146a-5p, hsa-miR-4796-5p, hsa-miR-193b-5p, hsa-miR-544a, hsa-miR-3119, hsa-miR-215-5p, hsa-miR-3690, hsa-miR-3976, hsa-miR-564, hsa-miR-3192-3p, hsa-miR-548at-3p, hsa-miR-30c-2-3p, hsa-miR-519a-3p, hsa-miR-4303, hsa-miR-5094, hsa-miR-6854-5p, hsa-miR-3175, hsa-miR-4491, hsa-miR-6766-5p, hsa-miR-4699-3p,
hsa-miR-6878-5p, hsa-miR-4685-3p, hsa-miR-23a-5p, hsa-miR-5581-3p, hsa-miR-4735-3p, hsa-miR-548o-5p, hsa-miR-323a-3p, hsa-miR-1276, hsa-miR-6815-5p, hsa-miR-6748-5p, hsa-miR-1827, hsa-miR-219a-2-3p, hsa-miR-5580-3p, hsa-miR-129-5p, hsa-miR-452-5p, hsa-miR-3907, hsa-miR-548g-3p, hsa-miR-4326, hsa-miR-5692b, hsa-miR-19b-2-5p, hsa-miR-96-3p, hsa-miR-8073, hsa-miR-570-3p, hsa-miR-6890-3p, hsa-miR-4475,
hsa-miR-518c-5p, hsa-miR-4742-3p, hsa-miR-6735-5p, hsa-miR-33b-5p, hsa-miR-4300, hsa-miR-483-3p, hsa-miR-4779, hsa-miR-6894-5p, hsa-miR-1185-1-3p, hsa-miR-6818-3p, hsa-miR-6782-3p, hsa-miR-4718, hsa-miR-7849-3p, hsa-miR-624-5p, hsa-miR-302d-3p, hsa-miR-3187-3p, hsa-miR-338-3p, hsa-miR-4790-3p, hsa-miR-588, hsa-miR-4486, hsa-miR-3124-3p, hsa-miR-7843-3p, hsa-miR-548ax, hsa-miR-3611, hsa-miR-4676-5p,
hsa-miR-2682-5p, hsa-miR-3140-3p, hsa-miR-4508, hsa-miR-6763-5p, hsa-miR-4786-5p, hsa-miR-592, hsa-miR-6832-5p, hsa-miR-567, hsa-miR-6502-3p, hsa-miR-6880-5p, hsa-miR-122-5p, hsa-miR-670-3p, hsa-miR-1279, hsa-miR-548y, hsa-miR-1249-5p, hsa-miR-1976, hsa-miR-3158-5p, hsa-miR-548bb-5p, hsa-miR-4800-5p, hsa-miR-3173-5p, hsa-miR-548ap-5p, hsa-miR-7111-3p, hsa-miR-6734-3p, hsa-miR-3121-3p, hsa-miR-6821-5p,
hsa-miR-767-5p, hsa-miR-210-3p, hsa-miR-6743-5p, hsa-miR-4323, hsa-miR-3127-5p, hsa-miR-548aw, hsa-miR-515-3p, hsa-miR-548k, hsa-miR-3941, hsa-miR-200a-3p, hsa-miR-6847-3p, hsa-miR-548n, hsa-miR-3613-3p, hsa-miR-500b-5p, hsa-miR-3120-5p, hsa-miR-5093, hsa-miR-6828-5p, hsa-miR-519c-5p, hsa-miR-4433b-5p, hsa-miR-365b-3p, hsa-miR-3136-5p, hsa-miR-6831-5p, hsa-miR-1538, hsa-miR-3674, hsa-miR-940,
hsa-miR-548ar-5p, hsa-miR-4325, hsa-miR-507, hsa-miR-6893-3p, hsa-miR-7703, hsa-miR-548b-3p, hsa-miR-6817-3p, hsa-miR-3689a-3p, hsa-miR-6858-3p, hsa-miR-3689c, hsa-miR-4728-5p, hsa-miR-4284, hsa-miR-1250-3p, hsa-let-7g-3p, hsa-miR-548ak, hsa-miR-4795-5p, hsa-miR-3154, hsa-miR-4463, hsa-miR-6734-5p, hsa-miR-6780a-3p, hsa-miR-214-3p, hsa-miR-504-3p, hsa-miR-4786-3p, hsa-miR-7976, hsa-miR-485-5p,
hsa-miR-3159, hsa-miR-4700-5p, hsa-miR-4668-3p, hsa-miR-6744-5p, hsa-miR-125b-5p, hsa-let-7e-5p, hsa-miR-4795-3p, hsa-miR-4763-3p, hsa-miR-320a-3p, hsa-miR-6500-3p, hsa-miR-3187-5p, hsa-miR-378a-3p, hsa-miR-3927-3p, hsa-miR-4729, hsa-miR-4424, hsa-miR-548j-3p, hsa-miR-324-5p, hsa-miR-421, hsa-miR-4709-5p, hsa-miR-4672, hsa-miR-4793-5p, hsa-miR-4446-3p, hsa-miR-642a-5p, hsa-miR-371b-5p, hsa-miR-1468-5p,
hsa-miR-548au-3p, hsa-miR-942-5p, hsa-miR-6797-3p, hsa-miR-20a-3p, hsa-miR-5583-3p, hsa-miR-4638-3p, hsa-miR-4772-3p, hsa-miR-3606-3p, hsa-miR-663a, hsa-miR-4485-5p, hsa-miR-5585-3p, hsa-miR-34b-3p, hsa-miR-3156-3p, hsa-miR-5583-5p, hsa-miR-20b-5p, hsa-miR-4503, hsa-miR-642b-3p, hsa-miR-584-5p, hsa-miR-6768-5p, hsa-miR-6823-5p, hsa-miR-891b, hsa-miR-1306-3p, hsa-miR-378h, hsa-miR-3180-3p, hsa-miR-1268b,
hsa-miR-3935, hsa-miR-653-3p, hsa-miR-4500, hsa-miR-1305, hsa-miR-548v, hsa-miR-24-1-5p, hsa-miR-8063, hsa-miR-656-3p, hsa-miR-432-5p, hsa-miR-186-5p, hsa-miR-920, hsa-miR-6742-5p, hsa-miR-601, hsa-miR-3908, hsa-miR-6779-5p, hsa-miR-4687-5p, hsa-miR-8075, hsa-miR-620, hsa-miR-512-5p, hsa-miR-4645-3p, hsa-miR-4683, hsa-miR-5001-3p, hsa-miR-6747-5p, hsa-miR-6812-3p, hsa-miR-6820-5p,
hsa-miR-520a-5p, hsa-miR-30c-5p, hsa-miR-6749-3p, hsa-miR-582-5p, hsa-miR-4711-5p, hsa-miR-647, hsa-miR-6071, hsa-miR-296-3p, hsa-miR-22-5p, hsa-miR-21-5p, hsa-miR-4446-5p, hsa-miR-3609, hsa-miR-3622b-3p, hsa-miR-100-5p, hsa-miR-6499-5p, hsa-miR-4802-3p, hsa-miR-6800-5p, hsa-miR-619-3p, hsa-miR-548p, hsa-miR-4659b-5p, hsa-miR-26a-1-3p, hsa-miR-4455, hsa-miR-378d, hsa-miR-4701-3p, hsa-miR-623,
hsa-miR-551b-3p, hsa-miR-3654, hsa-miR-7-5p, hsa-miR-6837-5p, hsa-miR-3125, hsa-miR-4757-5p, hsa-miR-3924, hsa-miR-569, hsa-miR-20b-3p, hsa-miR-6816-5p, hsa-miR-2053, hsa-miR-3158-3p, hsa-miR-5693, hsa-miR-4465, hsa-miR-149-5p, hsa-miR-6499-3p, hsa-miR-6769a-3p, hsa-miR-7159-5p, hsa-miR-3617-3p, hsa-miR-3672, hsa-let-7g-5p, hsa-miR-4537, hsa-miR-8053, hsa-miR-7151-5p, hsa-miR-4533,
hsa-miR-1247-3p, hsa-miR-873-5p, hsa-miR-6738-3p, hsa-miR-3688-3p, hsa-miR-4740-5p, hsa-miR-3152-3p, hsa-miR-6892-5p, hsa-miR-1537-5p, hsa-miR-517-5p, hsa-miR-6510-3p, hsa-miR-424-3p, hsa-miR-548ay-5p, hsa-miR-27b-3p, hsa-miR-1972, hsa-miR-548m, hsa-miR-671-5p, hsa-miR-4784, hsa-miR-6752-3p, hsa-miR-522-5p, hsa-miR-30a-5p, hsa-miR-7975, hsa-miR-514b-5p, hsa-miR-488-3p, hsa-miR-6500-5p, hsa-miR-6844,
hsa-miR-4667-3p, hsa-miR-1295a, hsa-miR-3121-5p, hsa-miR-6839-5p, hsa-miR-27b-5p, hsa-miR-3180-5p, hsa-miR-34b-5p, hsa-miR-4728-3p, hsa-miR-6856-5p, hsa-miR-3177-5p, hsa-miR-5572, hsa-miR-760, hsa-miR-4692, hsa-miR-32-3p, hsa-miR-513a-5p, hsa-miR-1285-3p, hsa-miR-6722-3p, hsa-miR-4528, hsa-miR-26a-2-3p, hsa-miR-4673, hsa-miR-374b-5p, hsa-miR-552-3p, hsa-miR-3670, hsa-miR-5011-5p, hsa-miR-656-5p,
hsa-miR-3190-5p, hsa-miR-181d-5p, hsa-miR-4307, hsa-miR-141-5p, hsa-miR-188-5p, hsa-miR-888-5p, hsa-miR-6813-5p, hsa-miR-6803-5p, hsa-miR-7113-5p, hsa-miR-6739-3p, hsa-miR-4439, hsa-miR-99a-3p, hsa-miR-365b-5p, hsa-miR-609, hsa-miR-580-3p, hsa-miR-6848-3p, hsa-miR-5197-3p, hsa-miR-5196-3p, hsa-miR-520a-3p, hsa-miR-4680-3p, hsa-miR-7974, hsa-miR-208b-5p, hsa-miR-889-3p, hsa-miR-1231, hsa-miR-202-3p,
hsa-miR-98-3p, hsa-miR-378f, hsa-miR-583, hsa-miR-6884-3p, hsa-miR-593-5p, hsa-miR-4640-5p, hsa-miR-548ad-5p, hsa-miR-5195-3p, hsa-miR-6773-3p, hsa-miR-331-3p, hsa-miR-5189-3p, hsa-miR-4749-3p, hsa-miR-4510, hsa-miR-512-3p, hsa-miR-1247-5p, hsa-miR-3143, hsa-miR-6879-5p, hsa-miR-6895-3p, hsa-miR-6512-3p, hsa-miR-7847-3p, hsa-miR-4681, hsa-miR-4260, hsa-miR-1285-5p, hsa-miR-127-3p, hsa-miR-607,
hsa-miR-4430, hsa-miR-6783-5p, hsa-miR-708-5p, hsa-miR-208a-5p, hsa-miR-548ai, hsa-miR-17-5p, hsa-miR-6131, hsa-miR-4436b-5p, hsa-miR-6876-5p, hsa-miR-3190-3p, hsa-miR-4733-3p, hsa-miR-3667-3p, hsa-miR-6892-3p, hsa-miR-496, hsa-miR-548ae-5p, hsa-miR-6722-5p, hsa-miR-6720-5p, hsa-miR-1253, hsa-miR-3621, hsa-miR-4722-5p, hsa-miR-1207-3p, hsa-miR-874-5p, hsa-miR-422a, hsa-miR-4511, hsa-miR-449a,
hsa-miR-3678-3p, hsa-miR-595, hsa-miR-3616-5p, hsa-let-7c-3p, hsa-miR-6733-3p, hsa-miR-4720-3p, hsa-miR-6795-3p, hsa-miR-1180-5p, hsa-miR-361-3p, hsa-miR-1273h-3p, hsa-miR-3919, hsa-miR-4293, hsa-miR-629-5p, hsa-miR-4714-3p, hsa-miR-8089, hsa-miR-6893-5p, hsa-miR-541-5p, hsa-miR-6799-3p, hsa-miR-365a-3p, hsa-miR-6751-5p, hsa-miR-5692c, hsa-miR-8076, hsa-miR-6828-3p, hsa-miR-26a-5p, hsa-miR-551b-5p,
hsa-miR-6891-5p, hsa-miR-6516-5p, hsa-miR-7109-5p, hsa-miR-409-5p, hsa-miR-219b-3p, hsa-miR-299-3p, hsa-miR-520e-3p, hsa-miR-1289, hsa-miR-4256, hsa-miR-548ah-3p, hsa-miR-6511a-5p, hsa-miR-369-3p, hsa-miR-203a-3p, hsa-miR-3912-3p, hsa-miR-3974, hsa-miR-448, hsa-miR-184, hsa-miR-578, hsa-miR-383-3p, hsa-miR-4740-3p, hsa-miR-1251-5p, hsa-miR-6849-3p, hsa-miR-3135b, hsa-miR-335-3p, hsa-miR-664a-3p,
hsa-miR-15a-5p, hsa-miR-199a-3p, hsa-miR-30b-5p, hsa-miR-3682-5p, hsa-miR-5196-5p, hsa-miR-8080, hsa-miR-519b-5p, hsa-miR-302d-5p, hsa-miR-4720-5p, hsa-miR-548ba, hsa-miR-1225-3p, hsa-miR-155-5p, hsa-miR-124-5p, hsa-miR-3685, hsa-miR-136-5p, hsa-miR-4799-5p, hsa-miR-151b, hsa-miR-6858-5p, hsa-miR-3201, hsa-miR-2467-3p, hsa-miR-4276, hsa-miR-486-3p, hsa-miR-378e, hsa-miR-4327, hsa-miR-4662a-3p,
hsa-miR-4732-5p, hsa-miR-30a-3p, hsa-miR-4781-3p, hsa-miR-1238-5p, hsa-miR-5189-5p, hsa-miR-423-3p, hsa-miR-4422, hsa-miR-3938, hsa-miR-7853-5p, hsa-miR-6873-3p, hsa-miR-4649-5p, hsa-miR-6736-5p, hsa-miR-425-5p, hsa-miR-548s, hsa-miR-1914-5p, hsa-miR-1233-3p, hsa-miR-6794-3p, hsa-miR-98-5p, hsa-miR-148a-3p, hsa-miR-449b-3p, hsa-miR-559, hsa-miR-96-5p, hsa-miR-7160-5p, hsa-miR-372-3p, hsa-miR-548c-5p,
hsa-miR-548e-5p, hsa-miR-6809-5p, hsa-miR-128-3p, hsa-miR-29a-3p, hsa-miR-6822-3p, hsa-miR-4638-5p, hsa-miR-518d-3p, hsa-miR-4716-3p, hsa-miR-1265, hsa-miR-4771, hsa-miR-4283, hsa-miR-6716-5p, hsa-miR-6847-5p, hsa-miR-6883-5p, hsa-miR-27a-3p, hsa-miR-4778-3p, hsa-miR-3194-3p, hsa-miR-145-3p, hsa-miR-936, hsa-miR-1284, hsa-miR-6758-3p, hsa-miR-224-3p, hsa-miR-6130, hsa-miR-6507-3p, hsa-miR-3135a,
hsa-miR-767-3p, hsa-miR-3679-3p, hsa-miR-548j-5p, hsa-miR-4679, hsa-miR-632, hsa-miR-4639-5p, hsa-miR-4291, hsa-miR-660-5p, hsa-miR-205-3p, hsa-miR-6768-3p, hsa-miR-1243, hsa-miR-532-5p, hsa-miR-4769-3p, hsa-miR-616-3p, hsa-miR-18b-5p, hsa-miR-126-5p, hsa-miR-6838-5p, hsa-miR-194-3p, hsa-miR-548g-5p, hsa-miR-378a-5p, hsa-miR-302b-3p, hsa-miR-6758-5p, hsa-miR-526b-3p, hsa-miR-4271, hsa-miR-520f-5p,
hsa-miR-4781-5p, hsa-miR-23a-3p, hsa-miR-1245b-5p, hsa-miR-657, hsa-miR-6788-5p, hsa-miR-6782-5p, hsa-miR-545-3p, hsa-miR-518b, hsa-miR-644a, hsa-miR-7977, hsa-miR-1226-5p, hsa-miR-4687-3p, hsa-miR-4794, hsa-miR-6825-5p, hsa-miR-6731-3p, hsa-miR-302e, hsa-miR-149-3p, hsa-miR-4287, hsa-miR-4436b-3p, hsa-miR-3909, hsa-miR-129-2-3p, hsa-miR-298, hsa-miR-4724-5p, hsa-miR-941, hsa-miR-6736-3p,
hsa-miR-3198, hsa-miR-3167, hsa-miR-4254, hsa-miR-4648, hsa-miR-4768-5p, hsa-miR-3160-5p, hsa-miR-4252, hsa-miR-8082, hsa-miR-605-5p, hsa-miR-196a-3p, hsa-miR-4329, hsa-miR-3681-3p, hsa-miR-144-5p, hsa-miR-4519, hsa-miR-1246, hsa-miR-301b-3p, hsa-miR-548ay-3p, hsa-miR-4647, hsa-miR-6754-3p, hsa-miR-548z, hsa-miR-4505, hsa-miR-454-3p, hsa-miR-655-3p, hsa-miR-4691-3p, hsa-miR-133a-3p,
hsa-miR-548c-3p, hsa-miR-30e-5p, hsa-miR-370-3p, hsa-miR-613, hsa-miR-3200-3p, hsa-miR-4713-3p, hsa-miR-3926, hsa-miR-4662a-5p, hsa-miR-548aj-5p, hsa-miR-302a-3p, hsa-miR-4264, hsa-miR-550b-3p, hsa-miR-383-5p, hsa-miR-6512-5p, hsa-miR-5192, hsa-miR-892b, hsa-miR-1248, hsa-miR-371a-5p, hsa-miR-493-3p, hsa-miR-4483, hsa-miR-6776-3p, hsa-miR-4305, hsa-miR-181b-5p, hsa-miR-335-5p, hsa-miR-153-5p,
hsa-miR-3185, hsa-miR-8058, hsa-miR-5696, hsa-miR-6843-3p, hsa-miR-216a-5p, hsa-miR-5190, hsa-miR-326, hsa-miR-4261, hsa-miR-513c-5p, hsa-miR-3920, hsa-miR-6778-5p, hsa-miR-412-3p, hsa-miR-365a-5p, hsa-miR-6760-3p, hsa-miR-4999-5p, hsa-miR-185-5p, hsa-miR-4676-3p, hsa-miR-8070, hsa-miR-134-3p, hsa-miR-519e-5p, hsa-miR-1208, hsa-miR-574-5p, hsa-miR-6817-5p, hsa-miR-130a-5p, hsa-miR-548x-3p,
hsa-miR-30d-5p, hsa-miR-877-5p, hsa-miR-548as-5p, hsa-miR-634, hsa-miR-3129-3p, hsa-miR-573, hsa-miR-625-3p, hsa-miR-3937, hsa-miR-6779-3p, hsa-miR-519c-3p, hsa-miR-1271-5p, hsa-miR-4524a-5p, hsa-miR-6503-3p, hsa-miR-362-5p, hsa-miR-6761-5p, hsa-miR-539-3p, hsa-miR-153-3p, hsa-miR-3665, hsa-miR-608, hsa-miR-665, hsa-miR-4756-5p, hsa-miR-652-3p, hsa-miR-4750-3p, hsa-let-7a-5p, hsa-miR-134-5p,
hsa-miR-505-5p, hsa-miR-1199-5p, hsa-miR-6762-5p, hsa-miR-4448, hsa-miR-4749-5p, hsa-miR-4713-5p, hsa-miR-4306, hsa-miR-4789-5p, hsa-miR-221-5p, hsa-miR-7155-5p, hsa-miR-4643, hsa-miR-17-3p, hsa-miR-148b-5p, hsa-miR-4745-5p, hsa-miR-3689a-5p, hsa-miR-4282, hsa-miR-4441, hsa-miR-4760-3p, hsa-miR-2392, hsa-miR-1260b, hsa-miR-548ab, hsa-miR-10b-3p, hsa-miR-8060, hsa-miR-3120-3p, hsa-miR-6505-3p,
hsa-miR-221-3p, hsa-miR-664b-3p, hsa-miR-4721, hsa-miR-4670-3p, hsa-miR-378j, hsa-miR-641, hsa-miR-106b-3p, hsa-miR-345-3p, hsa-miR-5698, hsa-miR-8485, hsa-miR-6715a-3p, hsa-miR-4437, hsa-miR-4693-3p, hsa-miR-526a-5p, hsa-miR-99b-3p, hsa-miR-193a-5p, hsa-miR-1301-3p, hsa-miR-6751-3p, hsa-miR-2681-5p, hsa-miR-4753-5p, hsa-miR-484, hsa-miR-6839-3p, hsa-miR-6083, hsa-miR-4418, hsa-miR-4682,
hsa-miR-106b-5p, hsa-miR-192-3p, hsa-miR-4330, hsa-miR-6781-3p, hsa-miR-1911-3p, hsa-miR-6792-3p, hsa-miR-375-3p, hsa-miR-2116-3p, hsa-miR-4665-5p, hsa-miR-6081, hsa-miR-558, hsa-miR-6508-5p, hsa-miR-548aq-3p, hsa-miR-762, hsa-miR-3130-5p, hsa-miR-1322, hsa-miR-3605-5p, hsa-miR-488-5p, hsa-miR-4525, hsa-miR-4774-5p, hsa-miR-6076, hsa-miR-374b-3p, hsa-miR-5584-3p, hsa-miR-3074-5p, hsa-miR-4666a-3p,
hsa-miR-5680, hsa-miR-1178-5p, hsa-miR-3202, hsa-miR-7-1-3p, hsa-miR-204-5p, hsa-miR-3115, hsa-miR-224-5p, hsa-miR-3663-5p, hsa-miR-138-5p, hsa-miR-892a, hsa-miR-3199, hsa-miR-29c-3p, hsa-miR-6801-5p, hsa-miR-498-5p, hsa-miR-4328, hsa-miR-4489, hsa-miR-603, hsa-miR-642a-3p, hsa-miR-7846-3p, hsa-miR-6874-5p, hsa-miR-520c-5p, hsa-miR-185-3p, hsa-miR-140-3p, hsa-miR-1275, hsa-miR-758-3p
